GO term: positive regulation of protein ubiquitination
Species: Schizosaccharomyces pombe
Database: Gene Ontology annotations
Description: Any process that activates or increases the frequency, rate or extent of the addition of ubiquitin groups to a protein.
Identifier: GO:0031398
Synonyms: up regulation of protein ubiquitination; up-regulation of protein ubiquitination; upregulation of protein ubiquitination
Parent terms: is a regulation of protein ubiquitination; is a positive regulation of protein modification by small protein conjugation or removal
Regulates: positively regulates protein ubiquitination
Aspect: biological process
Evidence codes: IBA biological aspect of ancestor

Genes annotated directly (1):
- bsd1 (heavy metal ion homeostasis protein): involved in, IBA
